Set: Malformations Of Cortical Development
Species: Homo sapiens
Database: Harmonizome dataset DisGeNET Gene-Disease Associations
Link: https://www.disgenet.org/browser/0/1/0/C1837249
Set type: disease
Association: gene-disease associations curated from genetic association studies
Measurement: genetic association by data aggregation from genome-wide association and other genetic association studies

Genes (214):
ABI2, ABL1, ACTB, ADGRG1, AGER, AIPL1, AKT1, AKT3, ARFGEF2, ARX, ASPM, ATOH1, ATOX1, ATP1A2, ATP1B2, BAX, BCL2, BCL2L1, BICD2, C5, C5AR1, CBR1, CC2D2A, CCDC22, CCNA2,
CCNB1, CCR7, CDC42, CDC42SE1, CDH2, CDK1, CDK5, CDYL, CEP290, CNR1, CNTNAP2, CPE, CPLANE1, CRB1, CRX, CTNND1, DAB1, DAG1, DCDC2, DCX, DEPDC5, DLGAP2, DMD, DYNC1H1, EBF3,
EIF2AK3, EP300, EPG5, EPHA4, FAM149B1, FBXO41, FGF13, FGFR3, FHOD1, FLNA, FMR1, FOXG1, GDF6, GRIN1, GRIN2B, GUCY2D, HECTD1, HMGB1, HRAS, IFT140, IMPDH1, INPP5E, INTS8, IP6K1, IPMK,
IPO8, IQCB1, IQGAP1, ITGB1, KATNB1, KCNJ13, KIAA0319, KIAA0319L, KIAA0753, KIF2A, KIF5C, KIF7, KIFBP, LAMA1, LARGE1, LCA5, LDHA, LIN7B, LOC102723407, LOC102724971, LPAR4, LRAT, MALT1, MAP2K1, MAP2K7,
MASP2, MLYCD, MOK, MT-CO1, MT-CO2, MT-CO3, MT-ND1, MT-ND4, MT-ND5, MT-ND6, MTOR, MUC1, MYH9, MYORG, NBN, NDST1, NEUROD1, NMNAT1, NPRL3, OCLN, OCRL, OFD1, PAFAH1B1, PCM1, PCYT1A,
PDE6D, PDGFB, PDGFRB, PEX1, PEX10, PEX11B, PEX12, PEX13, PEX14, PEX16, PEX19, PEX2, PEX26, PEX3, PEX5, PEX6, PFKFB4, PIK3C3, PIK3CA, PIK3CB, PIK3CD, PIK3CG, PKD1, PLK4, POMT1,
PREX1, PRMT6, PROK2, PROKR2, PTPN4, RAB23, RAB8A, RBM4, RD3, RDH12, RELN, RET, RHOA, ROBO1, RPE65, RPGRIP1, RPGRIP1L, RPS6KA3, RTTN, S100A6, SCN1A, SDC2, SLC1A1, SLC20A2, SMOC1,
SOX10, SOX2, SPATA7, STX7, TBC1D8B, TBCD, TCTN3, THBS1, TMEM138, TMEM216, TMEM231, TMEM237, TMEM67, TMEM94, TNFRSF19, TP53, TSC1, TSC2, TUBA1A, TUBA1B, TUBA8, TUBB, TUBB2A, TUBB2B, TUBB3,
TUBB4A, TUBG1, TUBGCP4, TUBGCP6, TULP1, USP45, WASHC5, WDR62, XPR1, YAP1, ZBTB18, ZEB1, ZNF423, ZNF513
